# SEMA4C

Organism: Homo sapiens
Source: miEAA, miRTarBase mature

microRNAs (55):
hsa-miR-16-5p, hsa-miR-138-5p, hsa-miR-98-5p, hsa-let-7d-5p, hsa-miR-19a-3p, hsa-miR-8485, hsa-miR-1914-5p, hsa-miR-4319, hsa-miR-548aj-5p, hsa-miR-548x-5p, hsa-miR-4732-3p, hsa-let-7a-5p, hsa-miR-548aw, hsa-miR-25-3p, hsa-let-7i-5p, hsa-miR-214-5p, hsa-miR-550a-3-5p, hsa-let-7g-5p, hsa-miR-6811-3p, hsa-let-7e-5p, hsa-miR-603, hsa-miR-8064, hsa-miR-362-3p, hsa-miR-544b, hsa-miR-6500-5p,
hsa-miR-4789-3p, hsa-miR-6834-3p, hsa-miR-125b-5p, hsa-miR-708-5p, hsa-miR-548g-5p, hsa-let-7f-5p, hsa-miR-1271-3p, hsa-miR-329-3p, hsa-miR-548q, hsa-miR-4458, hsa-miR-548f-5p, hsa-miR-4633-3p, hsa-miR-193b-3p, hsa-let-7c-5p, hsa-miR-3941, hsa-miR-3139, hsa-miR-1468-3p, hsa-miR-548n, hsa-miR-4643, hsa-miR-4500, hsa-miR-6514-3p, hsa-miR-19b-3p, hsa-miR-7162-3p, hsa-miR-670-5p, hsa-miR-345-3p,
hsa-let-7b-5p, hsa-miR-202-3p, hsa-miR-550a-5p, hsa-miR-28-5p, hsa-miR-125a-5p
